Organism: Xenopus tropicalis
Source: Gene Ontology annotations
Aspect: biological process
Evidence codes: IBA biological aspect of ancestor; IEA electronic annotation

Genes annotated directly: acts upstream of or within, IEA (5):
scg5, hcrt, nps, grp, nmb

Genes annotated directly: acts upstream of or within, IEA | involved in, IBA (6):
- mchr1.2 (melanin-concentrating hormone receptor 1, gene 2)
- npvf (neuropeptide VF precursor)
- pdyn (prodynorphin)
- pnoc (prepronociceptin)
- mchr1 (melanin concentrating hormone receptor 1)
- penk (proenkephalin)

Genes annotated directly: involved in, IBA (55):
- npy (neuropeptide Y)
- cckbr (CCKBR cholecystokinin B receptor)
- ltb4r2 (leukotriene B4 receptor 2)
- npff (neuropeptide FF-amide peptide precursor)
- uts2rl3 (urotensin-2 receptor-like 3)
- oprl1 (opiate receptor-like 1)
- LOC101734133 (melanin-concentrating hormone receptor 1-like)
- cckar (cholecystokinin A receptor)
- XB994602 (provisional ortholog of prolactin releasing hormone receptor)
- npbwr1 (neuropeptides B/W receptor 1)
- kiss1r (KISS1 receptor)
- gpr84 (G protein-coupled receptor 84)
- nppb (natriuretic peptide B)
- oprm1 (opioid receptor, mu 1)
- npy4r (neuropeptide Y receptor Y4)
- oprd1 (opioid receptor delta 1)
- qrfp (pyroglutamylated RFamide peptide)
- XB996286 (provisional ortholog of neuropeptide Y receptor Y4)
- sstr2 (somatostatin receptor 2)
- crh.2 (corticotropin releasing hormone gene 2)
- sstr1 (somatostatin receptor 1)
- npy5r (neuropeptide Y receptor Y5)
- npy1r (neuropeptide Y receptor Y1)
- mchr2 (melanin concentrating hormone receptor 2)
- sstr5 (somatostatin receptor 5)
- XB982628 (provisional ortholog of prolactin releasing hormone receptor)
- prokr1l (prokineticin receptor 1 like)
- ntsr1 (neurotensin receptor 1 (high affinity))
- sstr3 (somatostatin receptor 3)
- prokr1 (prokineticin receptor 1)
- uts2rl2 (urotensin-2 receptor-like 2)
- gal (galanin/GMAP prepropeptide)
- crh (corticotropin releasing hormone)
- nmur1 (neuromedin U receptor 1)
- prtg (protogenin)
- adcyap1 (adenylate cyclase activating polypeptide 1 (pituitary))
- gpr19 (G protein-coupled receptor 19)
- prlhr (prolactin releasing hormone receptor)
- npffr2 (neuropeptide FF receptor 2)
- agrp (agouti related neuropeptide)
- oprk1 (opioid receptor kappa 1)
- npy2rl (neuropeptide Y receptor Y2 like)
- gpr83.2 (G protein-coupled receptor 83 gene 2)
- sstr4 (somatostatin receptor 4)
- LOC100498032 (somatostatin receptor type 2)
- kissr2 (G protein-coupled receptor 54)
- npy2r (neuropeptide Y receptor Y2)
- gpr83 (G protein-coupled receptor 83)
- nmu (neuromedin U)
- uts2rl (urotensin 2 receptor-like)
- uts2r (urotensin 2 receptor)
- ntsr2 (neurotensin receptor 2)
- LOC100489992 (probable G-protein coupled receptor 83)
- nmur2 (neuromedin U receptor 2)
- LOC101733830 (orexin receptor type 2-like)

GO term: neuropeptide signaling pathway
A G protein-coupled receptor signaling pathway initiated by a neuropeptide binding to its receptor on the surface of a target cell, and ending with the regulation of a downstream cellular process.
Identifier: GO:0007218
Synonyms: neuropeptide signalling pathway
Parent terms: is a G protein-coupled receptor signaling pathway
